Organism: Homo sapiens
Source: miEAA, isomiRdb Tissue specific mature

microRNAs (4):
- hsa-miR-374a-3p
- hsa-miR-30e-3p
- hsa-miR-582-3p
- hsa-miR-181a-2-3p

microRNA set: adrenal gland specific
